DNA secondary structure binding
Homo sapiens, Harmonizome dataset GO Molecular Function Annotations 2025

Interacting selectively and non-covalently with DNA containing secondary structure elements such as four-way junctions, bubbles, loops, Y-form DNA, or double-strand/single-strand junctions. (Gene Ontology, GO_0000217)

Link: http://amigo.geneontology.org/amigo/term/GO:0000217
Set type: molecular function
Association: gene-molecular function associations from curated gene annotations
Measurement: association by literature curation

Genes (34):
ABL1 BLM CLSPN ERCC5 FANCM GEN1 HAND2 HMGA1 HMGA2 HMGB1 HMGB2 HMGB3 KMT2A LIN54 MAPT MEF2C MEN1 MSH2 MSH6 NEIL3 NR0B1 RAD18 RAD51AP1 RAD51B RAD51C
RAD51D RECQL4 SMC5 SMC6 WRN XPC XRCC2 XRCC3 YY1
